# PMC10380887__F1

Organism: Homo sapiens
Source: Harmonizome dataset PFOCR Pathway Figure Associations 2024
Set type: pathway
Association: protein-pathway associations extracted from figures in published literature
Measurement: association by literature curation

MTOR Signaling: Emerging Role of Cyclic Nucleotide-Dependent Protein Kinases and Implications for Cardiometabolic Disease (Pathway Figure Optical Character Recognition, )

Genes (10):
GRB10 TSC1 PDK1 GC RHEB PTEN DEPTOR SIK3 TNF TSC2

Study: PMC10380887
Link: https://pfocr.wikipathways.org/figures/PMC10380887__F1.html
